microRNA set: negative regulation of gluconeogenesis
Species: Mus musculus
Database: miEAA, miRPathDB GO Biological process mature

microRNAs (5):
- mmu-miR-151-3p
- mmu-miR-1a-3p
- mmu-miR-206-3p
- mmu-miR-378b
- mmu-miR-463-3p
